Organism: Bos taurus
Source: Gene Ontology annotations
Aspect: biological process
Evidence codes: IEA electronic annotation

Genes annotated directly (1):
- SLC33A1 (solute carrier family 33 member 1): involved in, IEA

GO term: acetyl-CoA transmembrane transport
The process in which acetyl-CoA is transported across a membrane. Acetyl-CoA is a derivative of coenzyme A in which the sulfhydryl group is acetylated; it is a metabolite derived from several pathways (e.g. glycolysis, fatty acid oxidation, amino-acid catabolism) and is further metabolized by the tricarboxylic acid cycle. It is a key intermediate in lipid and terpenoid biosynthesis.
Identifier: GO:0035348
Synonyms: acetyl-CoA membrane transport
Parent terms: is a acetyl-CoA transport; is a purine-containing compound transmembrane transport
